Relations of Homo sapiens SLCO1B3 in curated interaction databases, through Pathway Commons

SLCO1B3 interacts with ACTA2 (BioGRID) [PMID 33961781]; ADCK1 (BioGRID) [PMID 33961781]; BRCA2 (BioGRID) [PMID 27433848]; CCKBR (BioGRID) [PMID 10320330]; DYM (BioGRID) [PMID 33961781]; FNDC3B (BioGRID) [PMID 33961781]; GK (BioGRID) [PMID 33961781]; LGALS3 (BioGRID) [PMID 33961781]; SLCO1B1 (BioGRID) [PMID 33961781].